# sodium-dependent phosphate transport

Organism: Bos taurus
Source: Gene Ontology annotations
Aspect: biological process
Evidence codes: IBA biological aspect of ancestor; IEA electronic annotation; ISS sequence or structural similarity

The directed movement of phosphate into, out of or within a cell, or between cells, by means of some agent such as a transporter or pore, by a mechanism dependent upon sodium ions.

Genes annotated directly (6):
- SLC34A1 (solute carrier family 34 member 1): involved in, IEA
- SLC34A3 (solute carrier family 34 member 3): involved in, IEA; IBA
- SLC17A6 (solute carrier family 17 member 6): involved in, ISS
- SLC34A2 (solute carrier family 34 member 2): involved in, IEA; IBA
- SLC17A7 (solute carrier family 17 member 7): involved in, ISS; IEA
- SLC17A4 (solute carrier family 17 member 4): involved in, IBA; IEA

Identifier: GO:0044341
Parent terms: is a phosphate ion transport
